Relations of Homo sapiens PAQR5 in MSigDB transcription factor motif sets, through Pathway Commons

PAQR5 has its expression controlled by LMO2; TCF3; ZEB1.